# PID_MYC_ACTIV_PATHWAY

Organism: Rattus norvegicus
Source: MSigDB C2, Enrichment Map gene sets
Note: members projected from human orthologs

Genes (62):
- Actl6a (actin-like 6A)
- Bax (BCL2 associated X, apoptosis regulator)
- Bcat1 (branched chain amino acid transaminase 1)
- Bmi1 (BMI1 proto-oncogene, polycomb ring finger)
- Cad (carbamoyl-phosphate synthetase 2, aspartate transcarbamylase, and dihydroorotase)
- Ccnb1 (cyclin B1)
- Ccnd2 (cyclin D2)
- Cdc25a (cell division cycle 25A)
- Cdk4 (cyclin-dependent kinase 4)
- Crebbp (CREB binding lysine acetyltransferase)
- Ddx18 (DEAD-box helicase 18)
- E2f3 (E2F transcription factor 3)
- Eif2s1 (eukaryotic translation initiation factor 2 subunit alpha)
- Eif4a1 (eukaryotic translation initiation factor 4A1)
- Eif4e (eukaryotic translation initiation factor 4E)
- Eif4g1 (eukaryotic translation initiation factor 4 gamma 1)
- Eno1 (enolase 1)
- Fosl1 (FOS like 1, AP-1 transcription factor subunit)
- Gpam (glycerol-3-phosphate acyltransferase, mitochondrial)
- Hmga1 (high mobility group AT-hook 1)
- Hsp90aa1 (heat shock protein 90 alpha family class A member 1)
- Hspa4 (heat shock protein family A (Hsp70) member 4)
- Hspd1 (heat shock protein family D (Hsp60) member 1)
- Id2 (inhibitor of DNA binding 2)
- Ireb2 (iron responsive element binding protein 2)
- Kat2a (lysine acetyltransferase 2A)
- Kat5 (lysine acetyltransferase 5)
- Lin28b (lin-28 RNA binding posttranscriptional regulator B)
- Max (MYC associated transcriptional regulator X)
- Mmp9 (matrix metallopeptidase 9)
- Mta1 (metastasis associated 1)
- Mtdh (metadherin)
- Myc (MYC proto-oncogene, bHLH transcription factor)
- Myct1 (myc target 1)
- Nbn (nibrin)
- Ndufaf2 (NADH:ubiquinone oxidoreductase complex assembly factor 2)
- Nme1 (NME/NM23 nucleoside diphosphate kinase 1)
- Nme2 (NME/NM23 nucleoside diphosphate kinase 2)
- Npm1 (nucleophosmin 1)
- Odc1 (ornithine decarboxylase 1)
- Pdcd10 (programmed cell death 10)
- Pfkm (phosphofructokinase, muscle)
- Pim1 (Pim-1 proto-oncogene, serine/threonine kinase)
- Polr3d (RNA polymerase III subunit D)
- Prdx3 (peroxiredoxin 3)
- Riox2 (ribosomal oxygenase 2)
- Rpl11 (ribosomal protein L11)
- Ruvbl1 (RuvB-like AAA ATPase 1)
- Ruvbl2 (RuvB-like AAA ATPase 2)
- Serpini1 (serpin family I member 1)
- Shmt1 (serine hydroxymethyltransferase 1)
- Slc2a1 (solute carrier family 2 member 1)
- Smad3 (SMAD family member 3)
- Smad4 (SMAD family member 4)
- Snai1 (snail family transcriptional repressor 1)
- Supt7l (SPT7 like, STAGA complex subunit gamma)
- Taf9 (TATA-box binding protein associated factor 9)
- Tert (telomerase reverse transcriptase)
- Tfrc (transferrin receptor)
- Tp53 (tumor protein p53)
- Trrap (transformation/transcription domain-associated protein)
- Ubtf (upstream binding transcription factor)
